# intestinal volvulus

Organism: Drosophila melanogaster
Source: Alliance of Genome Resources disease annotations
Evidence codes: IEA electronic annotation

An intestinal obstruction characterized by abnormal rotation of the intestines.

Associated genes (2):
- btl (breathless): implicated via orthology, IEA based on FGFR2 (Hsa)
- htl (heartless): implicated via orthology, IEA based on FGFR2 (Hsa)

Identifier: DOID:8445
Synonyms: familial intestinal malrotation; intestine volvulus; twist of intestine, bowel, or colon; volvulus; volvulus of midgut
Parent terms: is a intestinal obstruction; is a Torsion Abnormality; is a Digestive System Abnormalities
